Organism: Caenorhabditis elegans
Source: Gene Ontology annotations
Aspect: biological process
Evidence codes: IBA biological aspect of ancestor; IDA direct assay; IEA electronic annotation; IEP expression pattern; IGI genetic interaction; IMP mutant phenotype

Genes annotated directly (54):
- hsp-90: involved in, IGI with hsf-1 PMID:16916933
- natc-1 (Protein MAK10 homolog): involved in, IGI with daf-2 PMID:25330323; IGI with daf-16 PMID:25330323; IMP PMID:25330323
- sti-1 (Stress-induced-phosphoprotein 1): involved in, IMP PMID:19467242
- hsp-16.2: involved in, IEP PMID:1550963; IEP PMID:28198373; IBA; IEA
- sip-1 (Stress-induced protein 1): involved in, IMP PMID:24844228; IBA; IEA
- cng-3 (Cyclic nucleotide-binding domain-containing protein): involved in, IMP PMID:15530424
- dcs-1 (5'-(N(7)-methyl 5'-triphosphoguanosine)-;m7GpppX diphosphatase): involved in, IDA PMID:12871939
- mtl-1 (Metallothionein-1): involved in, IEP PMID:8428932
- mtl-2 (Metallothionein-2): involved in, IEP PMID:8428932
- rle-1 (Regulation of longevity by E3 ubiquitin-protein ligase): involved in, IMP PMID:17276341
- hsf-1: involved in, IMP PMID:15611166; IMP PMID:16916933; IMP PMID:26759377; IMP PMID:28837599
- pptr-1 (Serine/threonine-protein phosphatase 2A regulatory subunit pptr-1): involved in, IGI with daf-2 PMID:19249087
- crt-1 (Calreticulin): involved in, IEP PMID:11553721; IMP PMID:11553721
- swan-1 (WD_REPEATS_REGION domain-containing protein): involved in, IGI with swan-2 PMID:20940704
- rnp-9 (RRM domain-containing protein): involved in, IMP PMID:25061667
- cnx-1 (Calnexin): involved in, IEP PMID:16256074
- dpff-1 (Zinc finger protein dpff-1): involved in, IMP PMID:28940692
- epi-1 (Laminin-like protein epi-1): involved in, IMP PMID:22051349
- xbp-1 (X-box-binding protein 1): involved in, IGI with pek-1 PMID:22125500
- apy-1 (Apyrase apy-1): involved in, IEP PMID:18216284
- hsp-16.11: involved in, IEP PMID:1550963; IBA; IEA
- hsp-16.21 (SHSP domain-containing protein): involved in, IBA; IEA
- seb-3 (G_PROTEIN_RECEP_F2_4 domain-containing protein): involved in, IMP PMID:22853648
- lgg-1 (Protein lgg-1): involved in, IMP PMID:28198373
- gcs-1 (Glutamate--cysteine ligase): involved in, IEP (occurs in intestine) PMID:12869585
- daf-18 (Phosphatidylinositol 3,4,5-trisphosphate 3-phosphatase and dual-specificity protein phosphatase daf-18): involved in, IGI with daf-16 PMID:11381260
- hsp-16.49: involved in, IEP PMID:1550963; IBA; IEA
- sir-2.4 (NAD-dependent protein deacetylase sir-2.4): involved in, IMP PMID:24013546
- dcap-2 (m7GpppN-mRNA hydrolase dcap-2): involved in, IGI with daf-2 PMID:25061667; IMP PMID:25061667
- hsp-70: involved in, IEP PMID:15280428; IEP PMID:28198373
- sea-2 (Signal element on autosome protein 2): involved in, IMP PMID:21471153
- dcap-1 (mRNA-decapping enzyme 1): involved in, IGI with daf-2 PMID:25061667; IGI with glp-1 PMID:25061667; IMP PMID:25061667
- scl-1 (SCP domain-containing protein): involved in, IMP PMID:12620193
- dnj-12: involved in, IEA
- skn-1 (BZIP domain-containing protein;Protein skinhead-1): involved in, IEP (occurs in intestine) PMID:12869585
- jmjc-1 (Bifunctional lysine-specific demethylase and histidyl-hydroxylase NO66): involved in, IMP PMID:20057358
- jnk-1 (Stress-activated protein kinase jnk-1): involved in, IMP PMID:15767565
- pept-1 (Peptide transporter family 1): involved in, IGI with daf-2 PMID:15155758; IMP PMID:15155758
- dnj-10 (DnaJ homolog dnj-10): involved in, IEA
- pmk-1 (Mitogen-activated protein kinase pmk-1): involved in, IMP PMID:22125500; IEA
- tiar-2 (RRM domain-containing protein): involved in, IMP PMID:25061667
- hpk-1 (Homeodomain-interacting protein kinase 1): involved in, IMP PMID:26791749; IMP PMID:29036198
- hsp-16.1: involved in, IEP PMID:1550963; IBA; IEA
- dnj-19: involved in, IEA
- lea-1 (Plant Late Embryo Abundant (LEA) related): involved in, IEP PMID:15527756
- swan-2 (WD_REPEATS_REGION domain-containing protein): involved in, IGI with swan-1 PMID:20940704
- che-11 (WD_REPEATS_REGION domain-containing protein): involved in, IMP PMID:14982934
- lmd-3 (LysM domain-containing protein;Oxidation resistance protein 1): involved in, IMP PMID:24865925
- hsp-16.41: involved in, IEP PMID:1550963; IBA
- hsp-1: involved in, IDA PMID:2841196
- hsp-16.48: involved in, IEP PMID:1550963; IBA; IEA
- hid-1 (Protein HID1): involved in, IMP PMID:14504222
- kin-29 (Serine/threonine-protein kinase kin-29): involved in, IEP PMID:11832225
- flp-6 (QQDSEVEREMM): involved in, IMP PMID:27720609

Genes annotated directly: involved in, IBA (10):
- hsp-12.1 (SHSP domain-containing protein)
- hsp-12.2
- hsp-12.3 (SHSP domain-containing protein)
- hsp-12.6 (SHSP domain-containing protein)
- hsp-16.20 (SHSP domain-containing protein)
- hsp-17 (SHSP domain-containing protein)
- hsp-25 (SHSP domain-containing protein)
- hsp-43 (SHSP domain-containing protein)
- Y55F3BR.6 (SHSP domain-containing protein)
- ZK1128.7 (SHSP domain-containing protein)

Further genes annotated to more specific terms (16):
- ocr-1 (ANK_REP_REGION domain-containing protein;Ion transport domain-containing protein)
- prdx-2 (Peroxiredoxin prdx-2)
- zmp-2 (Matrix metalloproteinase-B)
- ocr-2 (Ion transport domain-containing protein)
- gst-10 (Glutathione S-transferase P 10;glutathione transferase)
- sir-2.1 (NAD-dependent protein deacetylase sir-2.1)
- daf-2 (Insulin-like receptor subunit beta;Protein kinase domain-containing protein;receptor protein-tyrosine kinase)
- prmt-1 (Protein arginine N-methyltransferase 1)
- sma-9 (Transcription factor sma-9)
- pqm-1 (Zinc finger transcription factor pqm-1)
- npp-6 (NUP160 middle TPR domain-containing protein)
- par-5 (14-3-3 domain-containing protein;14-3-3-like protein 1)
- daf-12 (Nuclear hormone receptor HR3;Nuclear hormone receptor family member daf-12)
- hif-1 (Hypoxia-inducible factor 1;PAS domain-containing protein)
- hsb-1
- daf-16 (Forkhead box protein O)

GO term: response to heat
Any process that results in a change in state or activity of a cell or an organism (in terms of movement, secretion, enzyme production, gene expression, etc.) as a result of a heat stimulus, a temperature stimulus above the optimal temperature for that organism.
Identifier: GO:0009408
Parent terms: is a response to stress; is a response to temperature stimulus
Child terms with annotated genes: heat acclimation (12); cellular response to heat (9)
